REACTOME_REGULATION_OF_T_CELL_ACTIVATION_BY_CD28_FAMILY
Homo sapiens, MSigDB 2026.2.Hs, Reactome pathways

Regulation of T cell activation by CD28 family

Exact source: R-HSA-388841

Members (275):
ADRM1, AGO1, AGO2, AGO3, AGO4, AKT1, AKT2, AKT3, ASH2L, ATF3, B3GNT3, BRD4, BTLA, BTRC, CCND1, CD247, CD274, CD28, CD3D, CD3E, CD3G, CD4, CD80, CD86, CDC42,
CDK4, COPS5, CREBBP, CSK, CSNK2A1, CSNK2A2, CSNK2B, CTLA4, CTNNB1, CUL1, CUL3, DAD1, DDOST, DERL1, DERL2, DERL3, DPY30, EED, EP300, EPAS1, ERLEC1, ERLIN1, ERLIN2, EZH2, FOS,
FOSB, FYN, GRAP2, GRB2, GSK3B, H2AB1, H2AC14, H2AC18, H2AC19, H2AC20, H2AC4, H2AC6, H2AC7, H2AC8, H2AJ, H2AX, H2AZ2, H2BC1, H2BC10, H2BC11, H2BC12, H2BC12L, H2BC13, H2BC14, H2BC15,
H2BC17, H2BC21, H2BC26, H2BC3, H2BC4, H2BC5, H2BC6, H2BC7, H2BC8, H2BC9, H3-3A, H3-3B, H3C1, H3C10, H3C11, H3C12, H3C13, H3C14, H3C15, H3C2, H3C3, H3C4, H3C6, H3C7, H3C8,
H4C1, H4C11, H4C12, H4C13, H4C14, H4C15, H4C16, H4C2, H4C3, H4C4, H4C5, H4C6, H4C8, H4C9, HIF1A, HLA-DPA1, HLA-DPB1, HLA-DQA1, HLA-DQA2, HLA-DQB1, HLA-DQB2, HLA-DRA, HLA-DRB1, HLA-DRB3, HLA-DRB4,
HLA-DRB5, ICOS, ICOSLG, IRF1, JAK1, JUN, JUND, KMT2A, KMT2C, LCK, LEF1, LYN, MAGT1, MAP3K14, MAP3K8, MAPKAP1, MIB2, MIR200B, MIR200C, MIR34B, MIR34C, MIRLET7A1, MLST8, MOV10, MTOR,
MYC, MYCN, NEK2, NFE2L2, NFKB1, NFKB2, OS9, OST4, OSTC, PAK1, PAK2, PAK3, PDCD1, PDCD1LG2, PDPK1, PIK3CA, PIK3CB, PIK3CD, PIK3CG, PIK3R1, PIK3R2, PIK3R3, PIK3R5, PIK3R6, PPP2CA,
PPP2CB, PPP2R1A, PPP2R1B, PPP2R5A, PPP2R5B, PPP2R5C, PPP2R5D, PPP2R5E, PRKAA1, PRKAA2, PRKAB1, PRKAB2, PRKAG1, PRKAG2, PRKAG3, PRR5, PSMA1, PSMA2, PSMA3, PSMA4, PSMA5, PSMA6, PSMA7, PSMB1, PSMB2,
PSMB3, PSMB4, PSMB5, PSMB6, PSMB7, PSMC1, PSMC2, PSMC3, PSMC4, PSMC5, PSMC6, PSMD1, PSMD11, PSMD12, PSMD13, PSMD14, PSMD2, PSMD3, PSMD6, PSMD7, PSMD8, PTPN11, PTPN6, RAC1, RBBP4,
RBBP5, RBBP7, RBX1, RELA, RICTOR, RNF185, RNF5, RPN1, RPN2, RPS27A, SEL1L, SEM1, SKP1, SPOP, SRC, STAT1, STAT3, STT3A, STT3B, SUZ12, TCF7, TCF7L1, TCF7L2, TEAD1, TEAD2,
TEAD3, TEAD4, THEM4, TMEM258, TNFRSF14, TNRC6A, TNRC6B, TNRC6C, TRAV19, TRAV29DV5, TRAV8-4, TRBV12-3, TRBV7-9, TRIB3, TUSC3, UBA52, UBB, UBC, VAV1, VCP, WDR5, WWTR1, YAP1, YES1, YWHAG
